Organism: Canis lupus familiaris
Source: Gene Ontology annotations
Aspect: molecular function
Evidence codes: IBA biological aspect of ancestor; IEA electronic annotation

Genes annotated directly (4):
- DHRS9 (dehydrogenase/reductase 9): enables, IBA; IEA
- HSD17B10 (hydroxysteroid 17-beta dehydrogenase 10): enables, IEA
- HSD17B6 (hydroxysteroid 17-beta dehydrogenase 6): enables, IEA
- RDH5 (retinol dehydrogenase 5): enables, IEA

GO term: androstan-3-alpha,17-beta-diol dehydrogenase (NAD+) activity
Catalysis of the reaction: NAD+ + androstan-3-alpha,17-beta-diol = 17-beta-hydroxyandrostan-3-one + NADH + H+.
Identifier: GO:0047044
Parent terms: is a steroid dehydrogenase activity, acting on the CH-OH group of donors, NAD or NADP as acceptor
